GO term: camera-type eye morphogenesis
Species: Rattus norvegicus
Database: Gene Ontology annotations
Description: The process in which the anatomical structures of the eye are generated and organized. The camera-type eye is an organ of sight that receives light through an aperture and focuses it through a lens, projecting it on a photoreceptor field.
Identifier: GO:0048593
Synonyms: camera-style eye morphogenesis
Parent terms: is a eye morphogenesis; part of camera-type eye development
Child terms with annotated genes: lens morphogenesis in camera-type eye (28); establishment of epithelial cell apical/basal polarity involved in camera-type eye morphogenesis (1); embryonic camera-type eye morphogenesis (28); post-embryonic camera-type eye morphogenesis (6); retina morphogenesis in camera-type eye (87); iris morphogenesis (7); ciliary body morphogenesis (5)
Aspect: biological process
Evidence codes: IBA biological aspect of ancestor; IEA electronic annotation; ISO sequence orthology; ISS sequence or structural similarity

Genes annotated directly (6):
- Nf1 (neurofibromin 1): acts upstream of or within, ISO | involved in, ISS
- Fat1 (FAT atypical cadherin 1): involved in, ISO
- Sox11 (SRY-box transcription factor 11): involved in, IBA
- Sox4 (SRY-box transcription factor 4): involved in, IBA
- Ift122 (intraflagellar transport 122): involved in, IEA; ISO
- Tenm3 (teneurin transmembrane protein 3): involved in, ISO

Genes annotated directly: acts upstream of or within, ISO (19):
- Gdf11 (growth differentiation factor 11)
- Bmp4 (bone morphogenetic protein 4)
- Aqp5 (aquaporin 5)
- Gli3 (GLI family zinc finger 3)
- Col8a1 (collagen type VIII alpha 1 chain)
- Nectin1 (nectin cell adhesion molecule 1)
- Vhl (von Hippel-Lindau tumor suppressor)
- Ring1 (ring finger protein 1)
- Bmp7 (bone morphogenetic protein 7)
- Ephb2 (Eph receptor B2)
- Col8a2 (collagen type VIII alpha 2 chain)
- Hif1a (hypoxia inducible factor 1 subunit alpha)
- Aqp1 (aquaporin 1)
- Vegfa (vascular endothelial growth factor A)
- Ephb1 (Eph receptor B1)
- Adamts9 (ADAM metallopeptidase with thrombospondin type 1 motif, 9)
- Mfn2 (mitofusin 2)
- Yy1 (YY1 transcription factor)
- Ski (Ski proto-oncogene)

Further genes annotated to more specific terms (132):
Abi2, Ahi1, Aldh1a1, Aldh1a3, Alms1, Arid1a, Arl6, Atf4, Atp8a2, Bak1, Bax, Bbs10, Bbs4, Bcar3, Bhlhe22, Bhlhe23, Cabp4, Calb1, Casz1, Ccdc66, Cdon, Cfh, Cited2, Cnga3, Crb1,
Crb2, Cryaa, Crygb, Ctnnb1, Dio3, Dll1, Dscam, Epha2, Fat3, Fgfr3, Fjx1, Flt1, Foxe3, Foxf2, Foxn4, Frs2, Fzd5, Gnat1, Gnat2, Grk1, Hcn1, Hipk1, Hipk2, Hmgn1, Ihh,
Ikzf1, Impg2, Irx5, Irx6, Jag1, Kdm2b, Kdr, Large1, Lctl, Lhx1, Lrp5, Lrp6, Man2a1, Megf11, Meis1, Mfsd2a, Mir124-1, Mir124-2, Mir124-3, Mir145, Mir182, Mir183, Mir23a, Mir96, Naglu,
Ndp, Nectin3, Notch2, Nrl, Ntrk2, Pax2, Pax6, Pde6c, Phactr4, Pitx2, Pitx3, Pou2f1, Prdm1, Prom1, Prox1, Prox2, Ptf1a, Ptn, Ptprm, Rbp4, Rdh13, Rho, Rom1, Rorb, Rp1,
Rpe65, Rpgr, Rs1, Samd11, Samd7, Sdk2, Six3, Slc1a1, Slc4a7, Sox1, Sox2, Sox8, Sox9, Sp1, Sp3, Stra6, Tbc1d20, Tbx2, Tdrd7, Tfap2a, Tfap2b, Th, Thy1, Trpm1, Tsku,
Tspan12, Ttc8, Twist1, Vsx1, Vsx2, Zeb1, Zhx2
